Set: TG(24:0/20:3n6/22:4(7Z,10Z,13Z,16Z))
Species: Homo sapiens
Database: Harmonizome dataset HMDB Metabolites of Enzymes
Link: http://www.hmdb.ca/metabolites/HMDB47452
Set type: metabolite
Association: protein-metabolite associations by manual literature curation
Measurement: association by literature curation

Genes (34):
DGAT1 MOGAT3 MTTP CPT1B CEL P4HB PLB1 MOGAT1 CPT1A DGAT2 LIPC MOGAT2 APOA1 CPT2 CD36 CETP LIPA MGLL CES1 APOB LPL PNLIPRP1 PNLIPRP2 PNLIP LIPE
PNPLA3 LIPF APOC3 APOA5 APOE APOA4 PNPLA4 LIPG SLC27A1
